Organism: Saccharomyces cerevisiae S288C
Source: Saccharomyces Genome Database phenotype annotations

Genes whose perturbation gives this phenotype (42):
- YDR509W: null, systematic mutation set, Z-score > 3 in original screen based on altered colony size using 30 μg/ml AZC, a proline analog, an PMID:33082270
- HSF1 (stress-responsive transcription factor HSF1): overexpression, classical genetics, suppresses toxicity of AZC, a proline analog, when overexpressed (barFLEX collection); null mutant h PMID:33082270
- RVS167 (amphiphysin): overexpression, classical genetics, suppresses toxicity of AZC, a proline analog, when overexpressed (barFLEX collection); null mutant h PMID:33082270
- MEH1 (Meh1p): null, systematic mutation set, Z-score > 3 in original screen based on altered colony size using 30 μg/ml AZC, a proline analog, an PMID:33082270
- SSY1 (Ssy1p): null, classical genetics PMID:11154269
- RPT6 (proteasome regulatory particle base subunit RPT6): overexpression, classical genetics, suppresses toxicity of AZC, a proline analog, when overexpressed (barFLEX collection); null mutant h PMID:33082270
- KRE28 (Kre28p): overexpression, classical genetics, suppresses toxicity of AZC, a proline analog, when overexpressed (barFLEX collection); null mutant h PMID:33082270
- GTR1 (Rag GTPase GTR1): null, systematic mutation set, Z-score > 3 in original screen based on altered colony size using 30 μg/ml AZC, a proline analog, an PMID:33082270
- PTR3 (Ptr3p): null, classical genetics PMID:11154269
- NOP8 (Nop8p): conditional, systematic mutation set, permissive temperature (30°C), Z-score > 3 in original screen based on altered colony size using 30 μg/ml AZC, a proline analog, an PMID:33082270
- ECM8 (Ecm8p): null, systematic mutation set, Z-score > 3 in original screen based on altered colony size using 30 μg/ml AZC, a proline analog, an PMID:33082270
- YHR020W (proline--tRNA ligase): conditional, systematic mutation set, permissive temperature (30°C), Z-score > 3 in original screen based on altered colony size using 30 μg/ml AZC, a proline analog, an PMID:33082270
- DFR1 (dihydrofolate reductase): overexpression, classical genetics, suppresses toxicity of AZC, a proline analog, when overexpressed (barFLEX collection); null mutant h PMID:33082270
- LAS17 (actin-binding protein LAS17): overexpression, classical genetics, suppresses toxicity of AZC, a proline analog, when overexpressed (barFLEX collection); null mutant h PMID:33082270
- PRO1 (glutamate 5-kinase): activation, classical genetics, increased resistance relative to wt; a high concentration of AZC was used as the parent strain conta PMID:12513997; activation, heterozygous diploid, increased resistance relative to wt; a high concentration of AZC was used as the parent strain conta PMID:12513997; activation, classical genetics PMID:17449694
- SHR3 (Shr3p): unspecified, classical genetics PMID:5541525
- TOA1 (transcription initiation factor IIA large subunit): overexpression, classical genetics, suppresses toxicity of AZC, a proline analog, when overexpressed (barFLEX collection); null mutant h PMID:33082270
- LST8 (TOR complex subunit LST8): conditional, systematic mutation set, permissive temperature (30°C), Z-score > 3 in original screen based on altered colony size using 30 μg/ml AZC, a proline analog, an PMID:33082270
- HAP5 (Hap5p): overexpression, classical genetics, suppresses toxicity of AZC, a proline analog, when overexpressed (barFLEX collection); null mutant h PMID:33082270
- SAD1 (mRNA splicing protein SAD1): conditional, systematic mutation set, permissive temperature (30°C), Z-score > 3 in original screen based on altered colony size using 30 μg/ml AZC, a proline analog, an PMID:33082270
- GNP1 (glutamine permease GNP1): null, systematic mutation set, Z-score > 3 in original screen based on altered colony size using 30 μg/ml AZC, a proline analog, an PMID:33082270
- UBR1 (E3 ubiquitin-protein ligase UBR1): null, classical genetics PMID:22593585
- SYG1 (Syg1p): overexpression, classical genetics, suppresses toxicity of AZC, a proline analog, when overexpressed (barFLEX collection); null mutant h PMID:33082270
- ALY2 (Aly2p): null, classical genetics, nitrogen-limiting medium (0.25% NH4) PMID:20739461
- STE5 (Ste5p): overexpression, classical genetics, suppresses toxicity of AZC, a proline analog, when overexpressed (barFLEX collection); null mutant h PMID:33082270
- RKR1 (ubiquitin-protein ligase RKR1): null, classical genetics PMID:22593585
- PRE6 (proteasome core particle subunit alpha 4): overexpression, classical genetics, suppresses toxicity of AZC, a proline analog, when overexpressed (barFLEX collection); null mutant h PMID:33082270
- SEN2 (tRNA splicing endonuclease subunit SEN2): conditional, systematic mutation set, permissive temperature (30°C), Z-score > 3 in original screen based on altered colony size using 30 μg/ml AZC, a proline analog, an PMID:33082270
- SWD2 (WD-repeat containing protein SWD2): overexpression, classical genetics, suppresses toxicity of AZC, a proline analog, when overexpressed (barFLEX collection); null mutant h PMID:33082270
- SSY5 (Ssy5p): null, classical genetics PMID:11154269
- PUP2 (proteasome core particle subunit alpha 5): overexpression, classical genetics, suppresses toxicity of AZC, a proline analog, when overexpressed (barFLEX collection); null mutant h PMID:33082270
- SSM4 (E3 ubiquitin-protein ligase SSM4): null, classical genetics PMID:22593585
- UFD4 (putative ubiquitin-protein ligase UFD4): null, classical genetics PMID:22593585
- HRP1 (Hrp1p): overexpression, classical genetics, suppresses toxicity of AZC, a proline analog, when overexpressed (barFLEX collection); null mutant h PMID:33082270
- DAL81 (Dal81p): null, systematic mutation set, Z-score > 3 in original screen based on altered colony size using 30 μg/ml AZC, a proline analog, an PMID:33082270
- CAB5 (putative dephospho-CoA kinase): overexpression, classical genetics, suppresses toxicity of AZC, a proline analog, when overexpressed (barFLEX collection); null mutant h PMID:33082270
- ASE1 (Ase1p): overexpression, classical genetics, suppresses toxicity of AZC, a proline analog, when overexpressed (barFLEX collection); null mutant h PMID:33082270
- MAK3 (peptide alpha-N-acetyltransferase MAK3): overexpression, classical genetics, suppresses toxicity of AZC, a proline analog, when overexpressed (barFLEX collection); null mutant h PMID:33082270
- POP3 (Pop3p): overexpression, classical genetics, suppresses toxicity of AZC, a proline analog, when overexpressed (barFLEX collection); null mutant h PMID:33082270
- MCD4 (mannose-ethanolamine phosphotransferase MCD4): overexpression, classical genetics, suppresses toxicity of AZC, a proline analog, when overexpressed (barFLEX collection); null mutant h PMID:33082270
- ALY1 (Aly1p): null, classical genetics, nitrogen-limiting medium (0.25% NH4) PMID:20739461
- VPS27 (ESCRT-0 subunit protein VPS27): overexpression, classical genetics, suppresses toxicity of AZC, a proline analog, when overexpressed (barFLEX collection); null mutant h PMID:33082270

Phenotype: resistance to chemicals: increased ((S)-azetidine-2-carboxylic acid)
Parent terms: is a resistance to chemicals: increased
